Organism: Gallus gallus
Source: Gene Ontology annotations
Aspect: molecular function
Evidence codes: IBA biological aspect of ancestor; IEA electronic annotation

Genes annotated directly (5):
- ORC2: enables, IBA; IEA
- MCM5 (minichromosome maintenance complex component 5): enables, IEA
- DDX11 (DEAD/H-box helicase 11): enables, IEA
- MCM2 (minichromosome maintenance complex component 2): enables, IEA
- ORC4: enables, IBA; IEA

Genes annotated directly: enables, IBA (6):
CC2D1B CDC6 MCM10 ORC3 ORC5 POLA1

GO term: DNA replication origin binding
Binding to a DNA replication origin, a unique DNA sequence of a replicon at which DNA replication is initiated and proceeds bidirectionally or unidirectionally.
Identifier: GO:0003688
Parent terms: is a sequence-specific double-stranded DNA binding
